microRNA set: CP2 mannose-ethanolamine phosphotransferase activity (GO:0051267)
Species: Homo sapiens
Database: miEAA, GO Annotations indirect mature

microRNAs (50):
hsa-let-7b-5p, hsa-miR-106a-3p, hsa-miR-122-5p, hsa-miR-125a-3p, hsa-miR-1304-3p, hsa-miR-130a-3p, hsa-miR-130b-3p, hsa-miR-130b-5p, hsa-miR-183-5p, hsa-miR-186-5p, hsa-miR-18a-3p, hsa-miR-1913, hsa-miR-203b-3p, hsa-miR-215-3p, hsa-miR-301a-3p, hsa-miR-301b-3p, hsa-miR-3124-3p, hsa-miR-3135b, hsa-miR-324-3p, hsa-miR-3652, hsa-miR-3655, hsa-miR-3664-5p, hsa-miR-3666, hsa-miR-378a-5p, hsa-miR-3934-5p,
hsa-miR-4295, hsa-miR-4313, hsa-miR-4430, hsa-miR-454-3p, hsa-miR-4633-5p, hsa-miR-4680-5p, hsa-miR-500b-3p, hsa-miR-504-3p, hsa-miR-5193, hsa-miR-5197-5p, hsa-miR-532-5p, hsa-miR-606, hsa-miR-6773-3p, hsa-miR-6778-3p, hsa-miR-6790-3p, hsa-miR-6791-3p, hsa-miR-6818-3p, hsa-miR-6821-3p, hsa-miR-6829-3p, hsa-miR-6836-3p, hsa-miR-6879-3p, hsa-miR-6881-3p, hsa-miR-7158-3p, hsa-miR-764, hsa-miR-877-3p
